misoprostol
Homo sapiens, DSigDB

Evidence: ChEMBL activity

Targets (1):
- NPSR1 (neuropeptide S receptor 1): Potency 15848.9 nM
